Gene set: snoRNA 3'-end processing (GO:0031126)
Species: Drosophila melanogaster
Database: FlyEnrichr library GO Biological Process 2018
Set type: genes annotated to a Gene Ontology biological process

Genes (11):
CG10909, Cpsf73, Fib, Mtr3, Nop60B, Rrp4, Rrp40, Rrp46, Ski6, Trf4-1, Trf4-2
